Decreased Forebrain Size MP:0012138
Mus musculus, Enrichr library MGI Mammalian Phenotype Level 4 2024

Set type: genes associated with a phenotype
Resource: http://www.informatics.jax.org/

Genes (21):
Cnbp, Csnk2a1, Kif20b, Pak1ip1, Pogz, Akap13, Dync2li1, Magoh, Lias, Hesx1, Dkk1, Pdpk1, Cep63, Otx2, Six3, Sf3b4, Cripto, Vax1, Tcf7l1, Tmem67, Hhex
